Organism: Caenorhabditis elegans
Source: Alliance of Genome Resources disease annotations
Evidence codes: IEA electronic annotation

Associated genes (1):
- ver-1 (Protein ver-1): marker via orthology, IEA based on PDGFRA (Hsa)

Disease: brain stem glioma
A brain stem cancer that is characterized by mass lesion of the brainstem, associated cranial nerve nuclei and long tracts, has material basis in abnormally proliferating cells, derives from glial cells.
Identifier: DOID:4202
Synonyms: brainstem neuroglial tumor
Parent terms: is a brain glioma; is a high grade glioma; is a brain stem cancer
